lateral inhibition (GO:0046331)
Mus musculus, miEAA, GO Annotations indirect mature

microRNAs (11):
- mmu-miR-124-5p
- mmu-miR-146a-5p
- mmu-miR-1929-5p
- mmu-miR-1958
- mmu-miR-1a-3p
- mmu-miR-23b-3p
- mmu-miR-26a-5p
- mmu-miR-34a-3p
- mmu-miR-34a-5p
- mmu-miR-7b-5p
- mmu-miR-9-5p
